abnormal axon extension
Mus musculus (genes given as human orthologs), Harmonizome dataset MPO Gene-Phenotype Associations

abnormality in the ability of an axon to exhibit long distance growth of a single axon process from a neuron cell body involved in cellular development (Mammalian Phenotype Ontology, MP_0003651)

Link: http://www.informatics.jax.org/searches/Phat.cgi?id=MP:0003651
Set type: phenotype
Association: gene-phenotype associations from phenotyping studies of knockout mice
Measurement: association by various assays depending on phenotype

Genes (51):
- MEGF8 (multiple EGF like domains 8)
- FEZF1 (FEZ family zinc finger 1)
- ZBTB18 (zinc finger and BTB domain containing 18)
- KLF7 (KLF transcription factor 7)
- HSPA5 (heat shock protein family A (Hsp70) member 5)
- MAPT (microtubule associated protein tau)
- CFL1 (cofilin 1)
- GPHN (gephyrin)
- SH2D3C (SH2 domain containing 3C)
- LRRK2 (leucine rich repeat kinase 2)
- ENPP2 (ectonucleotide pyrophosphatase/phosphodiesterase 2)
- SYN3 (synapsin III)
- MESP2 (mesoderm posterior bHLH transcription factor 2)
- PAX2 (paired box 2)
- PTPRS (protein tyrosine phosphatase receptor type S)
- LEPR (leptin receptor)
- NEFH (neurofilament heavy chain)
- NTRK2 (neurotrophic receptor tyrosine kinase 2)
- CDK5R1 (cyclin dependent kinase 5 regulatory subunit 1)
- PROKR2 (prokineticin receptor 2)
- CHST14 (carbohydrate sulfotransferase 14)
- KIF26A (kinesin family member 26A)
- EPHB2 (EPH receptor B2)
- SEMA7A (semaphorin 7A (JohnMiltonHagen blood group))
- BASP1 (brain abundant membrane attached signal protein 1)
- NFIA (nuclear factor I A)
- ROBO1 (roundabout guidance receptor 1)
- P2RY2 (purinergic receptor P2Y2)
- NGEF (neuronal guanine nucleotide exchange factor)
- NGFR (nerve growth factor receptor)
- CNTF (ciliary neurotrophic factor)
- NRN1 (neuritin 1)
- DLX5 (distal-less homeobox 5)
- RTN4R (reticulon 4 receptor)
- RTN4 (reticulon 4)
- MMP24 (matrix metallopeptidase 24)
- MUSK (muscle associated receptor tyrosine kinase)
- L1CAM (L1 cell adhesion molecule)
- MET (MET proto-oncogene, receptor tyrosine kinase)
- KIF2A (kinesin family member 2A)
- CHN1 (chimerin 1)
- BAX (BCL2 associated X, apoptosis regulator)
- OR8A1 (olfactory receptor family 8 subfamily A member 1)
- PAK4 (p21 (RAC1) activated kinase 4)
- NMNAT2 (nicotinamide nucleotide adenylyltransferase 2)
- GPM6A (glycoprotein M6A)
- VAMP7 (vesicle associated membrane protein 7)
- GAP43 (growth associated protein 43)
- NR4A3 (nuclear receptor subfamily 4 group A member 3)
- UNC5D (unc-5 netrin receptor D)
- MAP1B (microtubule associated protein 1B)
